H3K4me3_fibroblast of upper leg skin_hg19_1
Homo sapiens, Harmonizome dataset ENCODE Histone Modification Site Profiles

Set type: histone modification site profile
Association: gene-histone modification site profile associations by modification of histone near gene in cell line
Measurement: histone DNA-binding by ChIP-seq

Genes (2163):
C1QL4, VPS50, APTX, ADAMTS16, CCDC102B, ACTB, TOP6BL, CFAP20DC, ABCA3, ARMH4, ANKRD40, BMP4, CAPN15, BRPF1, BCS1L, BAK1, ATG9A, COQ8B, ADNP, C8orf82, C4orf46, C21orf58, ATP5PB, ARMCX5-GPRASP2, PCOTH,
ADRB1, AP2B1, CBS, FAAP20, SPRING1, AHCTF1, ARHGEF18, TIMM29, ADORA2B, CCDC89, BTBD6, ACTR10, CACNA1B, AARS2, ACSL1, PRMT2IP, ANGEL2, CATSPERD, CD2AP, ALKBH1, ATG4D, ABHD5, C1QTNF4, CENPF, DNAI7,
BARHL2, ARRDC4, ATG3, AGBL2, ABCC3, CAMTA2, ASPHD2, ALDH2, BUD31, CCDC136, CA11, CCNB1, CEBPZ, BRD4, ARPC1A, ABCA2, BBC3, BCO1, AGO1, ARRB2, ALG6, CCDC163, ZNG1B, CDK10, BFAR,
ADAMTS7, ANAPC2, ARHGAP22, ARFGEF2, ATP2B2, C8orf33, CD46, CPLANE1, ACADS, BLOC1S5-TXNDC5, ARL3, FNDC11, AP3M2, BSDC1, AADAT, AGTR1, BCAR3, TCIM, BBS1, CFAP299, ATP5IF1, C14orf132, ANKAR, ATAD5, ALG1,
CBR4, AMIGO1, ANKRD10, AP3D1, APH1A, AGPAT4, CENPQ, ANKHD1, BIRC2, ADRA1B, DOCK8-AS1, CD44, CDH8, KCNJ5-AS1, BAZ1A, ALKBH5, APOBEC3G, ATPAF1, PRXL2C, ARL13B, BID, APCDD1L, BTN1A1, CFAP90, BDP1,
MAPDA, CCZ1B, ACE, BMF, CARS1, CAPZA1, ANLN, ATR, BET1L, AANAT, ADCY5, ASB2, CCAR2, BCL6, CAPN5, CA2, BTN2A3P, BMI1, CCDC50, ALDH9A1, ARFIP1, ANKRD9, BRINP1, ATIC, B2M,
ACTG1, AOPEP, BMP2K, BEX5, NOCT, ARL15, ALG12, ANKHD1-EIF4EBP3, ASB3, MISO1, CENPB, AHI1, BCL9, CACYBP, CCDC126, ANKRD34B, AP1AR, ACAT2, ATP6V1F, ABI1, ABCA17P, ANKS1A, ACTR8, CAGE1, ANKMY2,
CYBC1, WASHC3, CBX8, CC2D2A, ARHGEF9, APOOL, ARL4A, B3GNT1, CARM1, AMOT, BIN3, AGTRAP, ABAT, CDK18, ATG2B, BDKRB2, ABCC10, ARL5B, LINC03042, ARHGEF37, CCNH, CAP2, B3GALT4, BABAM2, ANKRD45,
CCDC86, BASP1, VXN, BTF3L4, C19orf25, ARMH1, BANK1, BTG1, C19orf73, ALKBH3, AURKA, BCKDHB, C1QTNF6, ABCB6, CEND1, ABCG2, ADPRS, RLIG1, BUB3, ATP5F1D, C1orf35, ANKRD36, ANO8, CEP57, B3GAT3,
ALKBH8, B4GALT2, APOLD1, CCDC14, ARRB1, AGO4, BEX2, YWHAH-AS1, BCL2L11, CCDC62, ARF6, BANF1, CDC42SE2, ABHD14A-ACY1, ATP6V0A1, CD68, ADAMTS1, ADAM11, CAMTA1, CDC42BPG, C6orf141, CCBE1, CFAP276, CCDC97, ATP11B,
BRF2, CCDC122, AIMP1, ACAP3, BRSK1, ALAS1, ATXN1L, BATF2, CA14, ARID5A, ABCC1, ATG10, ARAP1, ABCB10, BHLHA15, C18ORF21, BCAT2, ABHD11, APRT, APIP, HPF1, ADRB2, BMAL1, CDC42EP1, ACBD6,
AP3S1, ANKRD33, ANKDD1A, ADAM33, AMOTL2, CCDC87, B3GNT4, BPTF, ATP6V0C, TRIR, ACADSB, ARSG, ADGRE2, ARHGEF3, ARPC4-TTLL3, ALDH16A1, ATP1B1, CCPG1, CARD6, CAB39L, AVPR1A, ADAM9, AFAP1, CEP68, C11orf87,
ART5, CCT6A, ATAD2B, ADM2, CDKN2A-AS1, APEX1, C1orf198, AGA, C1orf94, ODAD3, BBS4, ADAMTS14, CBLN1, AK4, CCDC57, APOBEC3B, CDC14B, ASAP2, C11orf52, CDK17, BTBD3, BEND6, ARHGDIG, BCL11A, ANKRD29,
CENPP, BRD8, ARMC5, ANKRD63, BAZ2B, CDC25B, ATG2A, BRD3, BEND5, BACH1, BCAT1, ARSB, ADARB1, CAST, ALG10B, CCT3, VPS35L, CEP250, ATP10A, BLM, ARHGAP18, ARHGEF39, ATP2A2, AKAP1, AGFG2,
CEP83, CDO1, ATRIP, CCDC28A, ARID1A, EMSY, C14orf93, ARMC10, TWNK, ANGPTL4, CDC14A, ADAMTS9, CDCA4, ARL6, TEDC2, CA4, ACTA2, ABCA5, CAMK2N1, BMAL2, C22orf39, ARHGAP24, ARPC5L, ABCC4, BCAM,
CCDC159, UQCC6, C1GALT1, ADAM19, ALS2CL, ARID1B, ABHD10, BMPR1B, C11orf16, STUM, CENPE, ANK2, ADAMTS4, ANAPC1, CATSPERT, CAMK1, C9orf163, ABHD17C, C9orf78, AMPD2, ADPRM, ARFGAP1, AK1, BCL6B, C20orf144,
AMIGO3, ASPN, CARD10, AJUBA, ABHD8, CAMK2D, CCDC42, ABHD12, ALG5, CCDC3, BLOC1S1, AGBL4, CALB2, ARHGEF26, CDK6, CASKIN1, AMD1, C11orf68, CBARP, ANO5, ATP1A1-AS1, ABHD4, ALG3, ACTL10, CDK5RAP1,
ATXN3, ADGRB3, LINC02897, BET1, CCDC117, ARHGAP5-AS1, ARHGEF7, ALDH1L2, CAPRIN2, AREL1, C8orf76, CA7, CCNC, INTS15, ARMCX5, ADGRE5, MAIP1, CDC27, ALDH4A1, AKR1E2, BKGD, IRX2-DT, BRWD1-AS1, C16orf46, ACOT7,
CA8, AHCY, CAND1, B3GAT2, BNC2, ABLIM3, TMEM268, ASB6, ANAPC13, CDCA7, CFAP97D1, ARL4D, BCKDHA, RAB5IF, SPOUT1, QNG1, ATXN7L3, CDK2, AKR1C1, CBY1, CD1D, HROB, APMAP, CD160, POPDC1,
CDPF1, CCT7, AMIGO2, CDH24, AHSA2P, ARAF, ARMC2, C1D, ARL5A, ATAD3B, BBS9, ACP6, AMPH, TRMO, AQR, ARFIP2, BCL2L13, ADRA2A, CDC73, AVEN, ASXL2, C1orf216, BEND3, ALX4, AIRIM,
C12orf57, ATP5MC3, ABL1, BAG3, CDC123, ANAPC11, ADAMTS20, ATG4A, CDA, BRMS1, BPNT1, ATP5MG, ARHGAP29, MRNIP, APOL2, ANKZF1, ANO2, NOPCHAP1, ARG2, CDC42EP4, ATP5MJ, ASTN2, CELF4, CA5BP1, AIP,
AKIRIN1, ACSF2, ARSD, CRMA, CACTIN, CAMLG, AP1S2, CEP78, AGPAT2, ARMCX6, TSLIG2, AASDHPPT, AMZ2P1, C14orf119, AMPD3, EPOP, ADPRH, AP4B1, BMERB1, ANKIB1, FAAP100, C1RL, CEP104, CEP164, HIKESHI,
CEBPD, C8orf44, SHFL, CCS, ATG7, BTBD7, ALKBH6, CDIPT, CD99L2, ARPC1B, APAF1, ANKRD12, ASS1, CENPW, CDK8, ATP6V1B2, CIMIP6, ATF5, CFAP263, ACADM, AFAP1L2, VMA22, CDS2, BTG4, BACC1,
AEBP2, CCDC110, IFTAP, ATP8B2, CASP4, C3orf70, AGAP1, C2orf69, BTC, ANKLE1, CELF5, C17orf100, BAIAP3, CASP9, B3GNT7, CENPA, CACNA1S, APOE, CEP63, BRWD3, ASPHD1, B3GNT8, AP2A2, TRAPPC14, ASPM,
ACKR3, BNIP2, BOLA3, AARD, ADGRF3, ACOT8, CEBPG, APBA1, BTF3, C2CD2L, CDCA3, ATP6V1E1, ARHGEF10, CCDC171, ANXA1, AAAS, ACVR2A, SPMIP4, ARL8A, CDC42EP2, ADAM10, ANGEL1, PEAK3, BRIP1, ABCC5,
CC2D1A, BCKDK, CDV3, ANKRD19P, ABHD12B, AHNAK, ATXN2, CAD, AMDHD1, CEP70, BNIP3, CABCOCO1, ACSL3, C1QTNF1, ADAT3, CCDC51, ANKRD13C, C1S, BIN1, CCL2, CADM2, CELSR2, CCNYL1, ATP6V1C1, ARHGAP12,
BTBD9, ATXN7L3B, CCDC66, AP3B2, SVBP, ADGRD2, ARL2, ACSL4, ALKBH4, CSTPP1, ARHGAP42, CALCOCO1, ACBD5, ACTR2, DEPP1, ATOH8, AXL, CENATAC, CACUL1, C2CD4C, BRME1, BCRP2, ATG14, AK9, BLVRA,
ARID3A, BNIP3L, AGPS, ATG16L2, ADGRA3, CEP162, CAPZA2, BMP8B, BMP1, KYAT1, ARID4B, C19orf44, BORCS7, ASH1L, BICD1, CEP192, ARK2N, ACTG2, ADPGK, BLZF1, ACO1, BRD7, ARMC1, ADISSP, ADAMTS5,
CARD8, BRMS1L, C2orf15, AATF, C1orf54, ARHGAP19, ANXA3, CDK1, ATP9A, ACTR1B, AKAP12, BRI3, RUSF1, ASH2L, PEX39, AHSA1, AAMP, ABHD18, ARHGAP44, BTBD10, ANKRD13A, C2orf72, AHNAK2, CDKN1A, ACTR5,
ATF6B, ADGRL1, CDKL5, BNC1, ALK, CCDC121, C22orf23, ACTR3, CDKAL1, AKR1B1, CAMK1G, NICOL1, CBL, ADGRB2, SAMTOR, ATP2A3, BSN, BDNF, MTRFR, CFAP73, BANP, ANKRD46, CD63, ATP6V0E2, CBX3P2,
AFF2, BEAN1, CCDC186, CACNA1G, ADCY1, ANGPTL2, BCO2, BICDL1, ALPK2, ASPH, BHLHE41, BIK, CEMIP, RMP64, CD58, ALG8, ANAPC4, BOLA3-DT, ASCL2, CDKN2A, BRD9, ARHGAP4, CC2D2B, APLP1, ACTMAP,
CCSER1, ABCC6, BCAR1, C11orf91, ADAMTSL4, ADIPOR2, ADRA2B, CDKL3, CASK, C21orf91, ANKRD26, CCDC144BP, CDK19, ALDH1A2, ATP8A1, C11ORF48, BOC, CDC40, C1orf56, ANKS3, ANKRD54, BYSL, APP, ATP10D, AKAP7,
CA5B, ATRN, ACRBP, CLBA1, CCDC174, ABHD15, ATF3, CACNA1D, ADAMTS6, ACTR3B, ANKRD30BL, CCDC25, CRYBG1, ANKLE2, CCR10, CCDC59, CELSR1, CCDC169, ADAMTSL5, SELENOH, CDKN2AIP, ACER3, BST1, ATXN10, ANO6,
B4GALT7, RIOX1, B3GALT2, ATP6V1H, ADSS2, BMP3, C6orf120, ATL2, BEX4, ANTXR2, CDK5RAP2, CFAP206, ANO3, ACTRT3, ABCA1, AS3MT, BRAT1, CDK20, PAXX, CAPS2, CCDC107, ANAPC10, CENPN, ALOXE3, CD82,
CIMIP5, BHLHA9, ILRUN, ZNG1C, C8G, PKD1L1-AS1, BMS1P1, ABCD1, NKAPD1, BMP8A, C1RL-AS1, C12orf75, ANKRD28, ASB16, FMC1, C2CD4D, AASS, AKR1A1, ABCF3, CFAP410, ARPC3, C10orf67, CARNMT1, BLVRB, CALM2,
CDC34, C2orf76, AP2S1, BPHL, LTAP1, ANXA5, CDC42EP5, AXIN2, C5orf52, BATF3, CEP44, ARHGEF17, CBLB, CCDC124, ATP8A2, BRCA2, CEP76, CDIN1, ADHFE1, ASNS, BTG2, ARHGAP31, CCT2, ATP8B1, ATP6V1A,
AQP5, CDKL2, CD59, CCNA1, BBS10, ARSJ, ANKRD13B, ARL4C, ANOS1, ALDH1B1, BUD13, BAG1, BCR, ANP32A, CD81, ADAM8, C5orf22, ANKRD24, BRF1, ANKH, CCDC142, AGPAT3, BICD2, CABYR, CD320,
ANKRD44, BCAP31, BOLA1, ARFGEF3, ABHD13, CENPS-CORT, CALU, CLMB, ABL2, ATPAF2, CDH2, BMS1, AGPAT1, CFAP184, ATP1B3, BCL2, AACS, SMIM29, ARMCX4, ADGRL4, B3GNT9, ATG13, CDK2AP2, ATP5F1B, C19orf47,
MACIR, BAZ1B, CCDC170, CCZ1, APOO, LIAT1, CCNI, CCDC28B, APOBEC3F, PGGHG, ACER2, CDK5R2, CZIB, ARMC3, BOD1L1, BIVM, ASF1A, ADAMTS15, CCDC22, ATP6V1C2, AP2A1, CAV1, AMACR, ACAD11, METTL26,
CAMK2N2, CDCP1, MIR646HG, ADA, AJM1, BIRC5, CAP1, BHLHE22, CDKL1, CEBPA, ANGPTL5, ADCY6, C1orf52, CADPS, ADAP1, ADAM22, CDH11, C19orf48P, ASNSD1, AKT2, AVL9, BMP6, DGLUCY, CCDC71, ATP6V1G1,
BRSK2, AFF1, ATF1, AKIRIN2, CDC42, TMEM132E-DT, CDKN3, C17orf107, MYG1, CDK5R1, C10orf53, AKR1B10, CCAR1, BRK1, AMER2, ALPK3, AKR7A3, ALG9, APOBEC3D, ANKRD39, ABLIM1, AASDH, C18orf32, CAPZB, AP3S2,
ATMIN, FIRRM, ADAMTS10, ARL2-SNX15, CYREN, ARHGEF28, ADAM17, BBS2, B4GALNT2, ARIH2OS, ACTL6A, ANKRD42, NAXD, CACNB3, ADAM12, ANKRD18A, B3GALT6, CDC37, AMN, CCDC90B, HDHD5-AS1, ASB13, ARPC5, BCL11B, CEP170B,
ADGRL2, C17orf75, BCLAF1, FAM174C, ARPIN-AP3S2, CDYL2, CARS2, CBX6, ATN1, CCNO, CAMKK2, AKAP9, ATRX, CDK4, CCDC13, AGTPBP1, ARSL, C2orf42, BIRC6, ADCK2, BMPER, AZIN2, BBIP1, CASP8AP2, ASGR1,
CFAP210, BCDIN3D, HOATZ, ADGB, CBX5, ABHD3, CABIN1, ADORA2A-AS1, FIMP1, CDCA5, ARRDC1-AS1, BARX1, APPBP2, TMEM267, ATXN7L1, AKAP8L, AKT1, AGO3, BCL3, BTRC, ARHGAP17, ZNG1E, CENPV, TMEM250, CAV2,
CCDC180, ANP32B, CCDC88C, ARL16, ADRA2C, CAMKK1, CALHM2, C5orf63, ANKS1B, AFF4, ASAH2B, CAB39, ANPEP, CDK2AP1, CDC23, ANXA6, BBS7, BUB1, ABI3BP, C3orf52, ARF3, B3GALNT2, ACSF3, AP4E1, CARD19,
C1orf74, ARL5C, BEX1, CDC16, BCAS3, SGF29, ANKRD36BP2, CCDC24, ADK, CCNT2, AIRE, ACOT2, ALS2, ATAD2, C16orf86, AP1M1, ARHGAP1, APEH, AP4M1, CCDC81, BOD1, CEP57L1, CCND3, ARID2, ADAMTS19,
BRINP2, CEMP1, CD2BP2, CFAP119, CBFA2T2, ATP1A1, ADORA1, BUB1B, AIF1L, ADAM15, ZNF22-AS1, ACOT1, AP3B1, CACNA1A, CCT5, ABHD17B, C2CD2, CBLL1, ANKRD50, CD72, ADD2, ASCC3, BAG4, ALPK1, ATF7,
ARHGDIA, AK3, C5orf34, ANAPC15, BARHL1, CDKL4, ARRDC1, CDK16, CADM1, CASS4, C1orf174, AP4S1, ABHD14B, C1QTNF2, ARMC8, BSCL2, APC2, AGPAT5, AP5M1, ADRA1D, CALR3, ARID4A, BTN3A2, BCL2L1, CD14,
ATXN1, B3GLCT, BRWD1, PHAF1, ABCB7, AGBL3, ASCL1, AP2M1, ACTR1A, CDT1, AP1S3, CCSER2, BLOC1S6, ARSK, CAHM, ATP1A3, CAPNS1, BLMH, SLF1, BCL7A, BCAN, ARHGAP21, CEP112, ARHGAP11A, ATP6V0CP3,
INSYN1, APLF, CACNB1, CD274, COQ8A, CDKN1C, CCDC169-SOHLH2, CACNB4, AIFM2, BAD, ARHGEF26-AS1, CD302, BHMT2, CCDC167, ATG4C, ABCB4, ALDH3A2, CCDC175, CBLN3, ADGRV1, CCDC146, ACAN, ALMS1, ATP6V1D, CENPL,
RTRAF, AKAP11, ADSL, ALG2, C16orf95, BLOC1S2, ATP9B, C1orf53, AKAP13, SHLD1, ERG28, ARMCX3, TLE5, AP1G1, ATP6V0E1, ARHGAP26, CDNF, CCDC150, C19orf53, CAPRIN1, BOP1, AAGAB, CASC2, ALDH7A1, ARF1,
CA12, ARPP19, AUH, TEDC1, ARFGAP2, BAALC, BLOC1S5, ATP5F1A, CDRT15P3, ALPL, CAMK2B, CDCA8, ATP5MC1, ARMC7, ASCC1, ALKBH2, AK7, CBFB, ATP5MF, ALG11, ANKRD49, B4GALT4, RMC1, ARL6IP6, RIMOC1,
ABCD3, BRAF, BMS1P4, ADAMTS12, AMBRA1, CCDC7, ADSS1, C1orf115, BRAP, XTBD1, ARF5, CATSPERE, C3orf38, ACTR6, ACIN1, ASB7, CDAN1, ANKRD11, CENPH, AFG3L2, AVPI1, CCDC127, ACVR1C, HAPSTR1, CCDC134,
ACOT4, AZIN1, ANKRD6, ANKRD18DP, ATP6V0D1, CCDC157, BCL2L10, CEP72, CCNB1IP1, C12orf42, ABHD6, CARHSP1, APOM, ATXN7, BACE2, SNHG32, ANTXR1, ARID3C, TMEM266, CDC7, BAX, B4GALNT3, ACOX3, C11orf58, ARL2BP,
CDK5, CCDC82, BAIAP2, GPAT3, ATP13A2, ATP11A, ACTN4, ARL9, BEGAIN, CCDC138, B3GALT5-AS1, CASKIN2, AHR, ADM5, CDHR2, CALCB, CDK11B, ADIRF, CDH3, NAXE, ARNT, ALG10, MEIOC, CD34, BOK,
ADO, B4GALT6, APLP2, AFTPH, BECN1, ANGPT1, DRC2, C1R, C1QL1, CCDC140, ABCB9, ARMC6, CCT6A3P, CC2D1B, C6orf89, ASPSCR1, CCDC77, BMPR2, CCDC160, BLOC1S3, ADAR, BRINP3, ATP5MF-PTCD1, CACNA1C, AKT1S1,
ACYP2, BORCS7-ASMT, C5orf24, CDCA2, CALY, ANXA2R, BCL2L2, ACP2, ACOT12, CCDC137, ACVR1B, ARRDC2, GOLM2, DNAAF19, ARPC4, ODAD2, ANGPT2, BTN2A2, CDK11A, APOL6, CPAP, ARMC9, LY6S-AS1, CASC3, CCDC88A,
ATP6AP1, BRCA1, AGGF1, CDKN2D, DORIP1, ATP5ME, CCNJ, CACNA1H, AQP11, RBIS, CCDC9, ACSS2, APH1B, DCPH1, AP5S1, ACTN2, ARL10, AFAP1L1, CACHD1, BRI3BP, CCP110, ABT1, C11orf96, INAVA, CCDC85B,
BAG2, LINC01621, BIRC3, ATF4, ANKFY1, AVPR1B, ATG12, BICC1, ATP2B4, APBA3, CCDC32, ARL6IP1, AKAP5, ARID3B, ATF2, AFG3L1P, ADAMTS8, C6orf62, BABAM1, ACLY, ADGRG2, BLOC1S1-RDH5, ASCC2, ANKRA2, AREG,
AQP3, ATP7B, CATSPERG, ABTB3, C9orf40, ARHGEF1, CAAP1, BAHD1, ARSI, CAMKMT, BPGM, PIERCE1, CENPU, CCT8, RNF32-DT, CBR1, CBX7, ATP13A1, ADAP2, KNL1, ATL1, APPL2, AP1G2, ARFGAP3, CASP12,
BCL9L, CCDC184, ACSS1, CFAP300, ANKRD13D, CAPN2, CD8A, CBX2, CDR2, ARPC2, ABR, C7orf57, BAMBI, ADCY4, CD151, BAG5, CEP135, MTNAP1, APCDD1, DMAC2L, CCNB2, CECR7, B3GNT5, CD276, CENPC,
CCDC40, ARMH3, CELSR3, C2CD5, BLOC1S4, APOC1, DEMA1, CCDC47, CENPS, KYAT3, ACAP2, CDK5RAP3, ANKRD27, BAIAP2L1, C2CD4B, ACAT1, AMDHD2, ADCK1, BTBD19, ABCF2, AHSP, BDKRB1, ANKRD18B, ATP1B2, SPACA9,
GET3, CFAP161, ALDH3B1, CDC42BPB, DNAAF9, BTD, ABCB8, CENPM, ANKRD31, CD164, CFAP68, GPAT4, CDKN2B-AS1, DNAAF8, RPP38-DT, ABCA11P, CD55, ACOT9, GRK3, ATP6AP2, CCNK, ABTB2, CASC15, ABCD2, AGK,
B3GNT2, CD200, BACH2, ATG101, AAMDC, CCDC85A, ARSA, CDC45, AMMECR1L, CBX1, BTN3A1, CARD16, BCOR, AUNIP, CCDC74A, AR, BDNF-AS, ATP6V1G2, CCDC112, CAMSAP2, ABCA7, BBS12, ANKRD17, ANKRD53, LINC02908,
BTG3, MOSMO, B4GALT3, ALDH6A1, QTGAL, C8orf44-SGK3, VSIR, DEUP1, S1PR3, C2orf68, C12orf43, BBLN, ARHGAP5, C11orf65, C21orf91-OT1, C1QBP, CBX3, CARNS1, C4orf33, SLIRP-OT1, CADM4, AGBL5, B4GALNT1, MIR1915HG, CDH4,
CCDC148, ATP2A1, BBX, ARHGAP11B, ATP5PF, MTRES1, BCAS2, ATOX1, CEP55, AGAP3, BRIX1, AKR1B15, ACAD9, CCNE2, ACAD8, JHY, CEP350, ANP32E, BBS5, ADCK5, ATG5, POLR1G, AAK1, ADI1, ARVCF,
ANXA11, MICOS13, ANKRD35, GON7, POPDC1-AS1, BTBD8, CCT6A2P, CCDC8, ADAMTS17, CDH6, CEP170, CCDC69, ABRACL, BCL2A1, ALDOA, ATRAID, C3orf80, ACACA, ANKRD37, C8orf48, CASD1, ATXN2L, CASZ1, BCAS4, CAMK2G,
AMZ2, YJU2B, BORA, ARPIN, AP5Z1, CALCOCO2, BRPF3, C3orf36, CDK9, ABCE1, CDH10, CAMSAP1, C4orf36, ARHGAP19-SLIT1, C1orf159, CEP152, BFSP1, FAM241B, CCDC177, CCDC78, BAALC-AS2, CCDC93, BSG, ARTN, ATXN7L2,
AJAP1, AGMAT, STMP1, ADCY3, ACAD10, CALR, ACBD3, CCDC106, AARS1, ADM, CCNJL, CDK13, C1orf50, ATAD3A, CCDC12, APBB3, CDK15, CASP3, AHCYL1, ANXA7, C15orf40, C14orf39, ARIH1, AK5, AKAP10,
ACOX2, C1GALT1C1, CEP41, B3GALNT1, CCDC38, ATP5F1C, FERRY3, CDC20, C2CD3, ANKS6, CDADC1, BZW1, CENPBD1P, ARF4, CAPN10, ALDH1A3, CDON, CCNA2, MCUB, COXFA4L3, CASP7, NDUFAF8, ADAT1, ARL6IP4, CCNG1,
BROX, C9orf72, CA13, ALOX12, ARFGEF1, ATE1, ABHD17A, BRCC3, BLCAP, NCBP3, APC, AIDA, CEP131, CCDC9B, AIFM1, CD40, ARHGEF40, CDR2L, CACNB2, AKTIP, C8orf58, ALAD, ATOH7, ANKRD52, CDC25C,
ADAMTS3, ATRNL1, ARMCX1, AIFM3, ARHGEF25, AMFR, ADAM23, BNIP1, CCDC39, CACTIN-AS1, AUTS2, AFMID, APLN, CAND2, ACSL6, ABTB1, CCNE1, CDC20B, CCDC6, ADD3, CEP126, MIX23, CDH13, AMOTL1, CACNA2D1,
BEST4, TMEM121B, ARL14EP, BBOF1, CCDC18, CEP295, ADCY9, ARAP3, ANAPC7, AURKAIP1, ASF1B, ASXL3, AK2, ATP5F1E, AAR2, ACCS, CD38, CHLSN, ARHGAP6, ACTN3, CALM1, CALM3, CAT, ANKRD36B, AGL,
B9D1, B4GALT1, ACADL, BGN, AGO2, ATP6V0B, CCND2, ANKMY1, BMPR1A, APBB2, ATL3, CACNA2D3, B4GALT5, BTBD2, CCDC92, C6orf118, APPL1, CASP2, CCM2, COA8, PALM2AKAP2, CANT1, AIMP2, CALD1, APBB1,
API5, ATM, ARHGAP33, ALDH5A1, REX1BD, CCDC83, ASB1, SNHG28, BCL2L2-PABPN1, BRD1, CABLES2, C20orf96, B4GALNT4, CDCA7L, CCDC68, CCT6B, ARID5B, ACAA1, CDC5L, BTAF1, AEN, ASAH1, CDK7, C12orf56, ASAP1,
BHLHE40, ATP7A, ZFTA, CANX, CEP290, ARHGAP10, BCL7C, ODR4, CDHR1, AHDC1, ABLIM2, CELF6, AP1S1, CFAP65, ACBD7, CAPG, ARHGEF2, ASB16-AS1, CAMK1D, ADAMTSL1, C2CD4A, BMP2, ANXA4, BAZ2A, ADD1,
ACOX1, ATP8B3, CABLES1, ADCY2, CAMK4, ATF7IP2, ADAMTS2, ACOT13, ACAA2, ACVR1, ALDOC, CDC26, CDKN1B, CDKN2C, ATF6, CD109, A4GALT, CARF, ARFRP1, CDS1, ARGLU1, CCDC178, HDIP1, CD248, ARMCX2,
CATSPER2P1, CAPN1, YJU2, ASL, PAK6-AS1, ALX1, DMAC2, ATP5PO, CDC42BPA, ACHE, C3orf62, CCNF, ACSM3, BSN-DT, ARL8B, GPRASP3, SPINDOC, AKT3, CACNG4, CEP15, CCNT1, C3orf18, CCDC61, AXDND1, CCDC85C,
ODAD1, CD9, ATP5MC2, ACVR2B, DIPK2A, ARL6IP5, C19orf12, CFAP298, AKAP8, BAHCC1, GRK2, ACTC1, CCDC74B, ADNP2, AP1B1, ANKEF1, LINC02913, BCL7B, ACO2, LINC02872, KICS2, CCSAP, C1QL3, ALDH18A1, ATF7IP,
C9orf43, AXIN1, CD83, ANKRD34A, INTS13, AZI2, ASAP3, C1orf220, CBR3, ARHGEF12, CCDC71L, ABI2, ALDH1L1, APEX2, ARHGAP20, CCNL1, C6orf132, C22orf15, ANG, CCDC181, ABCD4, BOK-AS1, C10orf88, CABP1, AK8,
ADAMTS9-AS2, CD47, C15orf61, WDCP, ATG4B, CCDC15, C5orf15, AKIP1, FAAP24, ALG14, ANXA2, CCDC80, ACYP1, CADPS2, AUP1, ARL1, CDC37L1, ALYREF, ARHGEF11, C10orf95, ALKBH7, ANO10, AMER1, C9orf50, CDIP1,
ANAPC16, CENPI, ADGRG6, C11orf24, ATP6V0A2, C11orf71, AMN1, ADRM1, CARINH, ANK3, ANKRD20A5P, ARNT2, ASTN1, BARD1, ACVRL1, C1orf122, LINC02817, CHCT1, CBX4, AP3M1, CACNG6, CDKN2B, ABHD14A, AURKB, BACE1,
ZNG1A, ASTE1, CELF1, C8orf34, ABHD1, APOA1, ARC, ACBD4, CDC6, ANKRD1, AGAP11, ASB8, CDC42SE1, B9D2, C6orf52, CAMKV, ACP1, ASIC1, ATAD1, APOBEC3C, AGFG1, ABHD2, BZW2, ANKRD33B, ALG13,
CCNG2, FAM120A2P, CFAP77, CALCRL, CDK14, CCNI2, FSAF1, ACY1, CCDC43, C9orf85, CDH18, AHCYL2, CDK12, ALCAM, CD24, ACSS3, CCT4, BCCIP, C17orf58, C18orf54, ARRDC3, C1orf21, AARSD1, ANAPC5, CDC25A,
ABCG4, AKR7A2, BTN2A1, LINC02693, ARHGAP23, BAP1, ATP5PD, CAPN7, AOX1, C12orf60, ADH5, ATG16L1, CCNL2, ARHGDIB, CFAP418, ASRGL1, RTL10, CEP120, IHO1, ACTN1, AIG1, ARCN1, ASXL1, C22orf46P, BORCS6,
LINC02875, BDH2, PGCKA1, BTN3A3, ARV1, BCL2L12, ARIH2, ACD, BCAP29, CCDC152, AEBP1, ADGRA2, CCNDBP1, CIMIP2C, BCL10, ADAT2, CASP6, ARHGEF10L, ACADVL, CDC42EP3, ANKRD16, EPCIP-AS1, CCDC102A, AGRN, CENPT,
CENPO, CEP19, CENPK, CEBPB, ADIPOR1, C7orf25, FAM241A, CACFD1, GATD3, CCND1, BTBD1, CCDC34, CCDC149
